Organism: Homo sapiens
Source: Enrichr library Rare Diseases GeneRIF Gene Lists
Set type: genes associated with a disease
Resource: https://www.ncbi.nlm.nih.gov/gene/about-generif

Genes (75):
- ACTA2 (actin alpha 2, smooth muscle)
- ADA2 (adenosine deaminase 2)
- ADAMTS13 (ADAM metallopeptidase with thrombospondin type 1 motif 13)
- ADRB2 (adrenoceptor beta 2)
- AHSG (alpha 2-HS glycoprotein)
- AIP (AHR interacting HSP90 co-chaperone)
- AP1M2 (adaptor related protein complex 1 subunit mu 2)
- APEX1 (apurinic/apyrimidinic endodeoxyribonuclease 1)
- ATP7A (ATPase copper transporting alpha)
- ATRX (ATRX chromatin remodeler)
- BHMT (betaine--homocysteine S-methyltransferase)
- CNTNAP2 (contactin associated protein 2)
- COL4A1 (collagen type IV alpha 1 chain)
- F13A1 (coagulation factor XIII A chain)
- F2 (coagulation factor II, thrombin)
- F5 (coagulation factor V)
- F7 (coagulation factor VII)
- FGB (fibrinogen beta chain)
- FLT1 (fms related receptor tyrosine kinase 1)
- FOXP2 (forkhead box P2)
- GATA4 (GATA binding protein 4)
- GCDH (glutaryl-CoA dehydrogenase)
- GNAQ (G protein subunit alpha q)
- GRIN3A (glutamate ionotropic receptor NMDA type subunit 3A)
- GRK2 (G protein-coupled receptor kinase 2)
- HBB (hemoglobin subunit beta)
- HLA-DQA1 (major histocompatibility complex, class II, DQ alpha 1)
- HLA-DRB1 (major histocompatibility complex, class II, DR beta 1)
- HOMER1 (homer scaffold protein 1)
- IL4R (interleukin 4 receptor)
- IL6 (interleukin 6)
- ILF3 (interleukin enhancer binding factor 3)
- ITGA2B (integrin subunit alpha 2b)
- ITGAM (integrin subunit alpha M)
- ITGB3 (integrin subunit beta 3)
- KCNT1 (potassium sodium-activated channel subfamily T member 1)
- LDLR (low density lipoprotein receptor)
- LGALS3 (galectin 3)
- LPA (lipoprotein(a))
- LTA (lymphotoxin alpha)
- LTBP2 (latent transforming growth factor beta binding protein 2)
- MAPT (microtubule associated protein tau)
- MIF (macrophage migration inhibitory factor)
- MT-ND5 (mitochondrially encoded NADH dehydrogenase 5)
- MT-TL1 (mitochondrially encoded tRNA leucine 1 (UUA/G))
- MTHFR (methylenetetrahydrofolate reductase)
- MTRR (5-methyltetrahydrofolate-homocysteine methyltransferase reductase)
- NF1 (neurofibromin 1)
- NOS3 (nitric oxide synthase 3)
- NOTCH3 (notch receptor 3)
- NPPB (natriuretic peptide B)
- OLIG1 (oligodendrocyte transcription factor 1)
- PGF (placental growth factor)
- PROC (protein C, inactivator of coagulation factors Va and VIIIa)
- PROZ (protein Z, vitamin K dependent plasma glycoprotein)
- PTX3 (pentraxin 3)
- RNF213 (ring finger protein 213)
- S100B (S100 calcium binding protein B)
- SAMHD1 (SAM and HD domain containing deoxynucleoside triphosphate triphosphohydrolase 1)
- SCN8A (sodium voltage-gated channel alpha subunit 8)
- SERPINC1 (serpin family C member 1)
- SERPINE1 (serpin family E member 1)
- SLC19A1 (solute carrier family 19 member 1)
- SLC19A2 (solute carrier family 19 member 2)
- SLC44A2 (solute carrier family 44 member 2 (CTL2 blood group))
- SLC8A1 (solute carrier family 8 member A1)
- SPP1 (secreted phosphoprotein 1)
- TBCD (tubulin folding cofactor D)
- TLR4 (toll like receptor 4)
- TNF (tumor necrosis factor)
- TNNT2 (troponin T2, cardiac type)
- VCAM1 (vascular cell adhesion molecule 1)
- VWF (von Willebrand factor)
- WRN (WRN RecQ like helicase)
- XIAP (X-linked inhibitor of apoptosis)

Set: Neonatal stroke
